# Waist Circumference

Organism: Homo sapiens
Source: DisGeNET, all sources
Class: Clinical Attribute

Score 0.1 to 0.3 (70):
ADCY9 ATP2A1 CYP17A1 DGKG ETV5 FHIT FOXO3 GBE1 GIPR GRM1 PPARG PRKD1 MAP2K5 PTPRK RNF5 TCF7L2 TFAP2B H2BC7 LHX2 NRXN3 BABAM2 TRIM66 SEMA3A TOMM40 DNAJB4
IL1RAPL1 ATXN2L SV2C FAIM2 PDXDC1 ZC3H4 KCNE4 ATXN10 SH2B1 RIBC2 HSD17B12 FAM178B GDAP1 GIPC2 QPCTL BLTP3A ADAMTSL3 FTO ZMAT4 CCDC92 GPR61 KAT8 SYT3 RSPO3 AGBL4
NAV1 SEC16B SLC39A13 ARAP1 IQCK APCDD1L-DT CEP120 LINGO2 DNAH10 ZBTB38 CADM2 LINC00907 SBK1 LINC01122 BDNF-AS TDRG1 IQCJ-SCHIP1 LINC01524 C5orf67 CRYZL2P-SEC16B

UMLS: C0455829
